Organism: Homo sapiens
Source: ChEA3 tissue library, urinary
Content: genes co-expressed with the factor in samples of this tissue

Co-expressed genes (300):
CYS1, HSD11B2, SLC43A2, HPN, EFHD1, PRR35, TRPV4, SLC12A3, CDH16, CLCNKB, PTH1R, FXYD2, NHERF2, ATP6V1B1, SMTNL2, FN3K, OGDHL, RAB11FIP3, NHLRC4, IMPA2, SOD3, RP5-1187M17.10, RAB17, EXOC3L2, ACSS1,
RAMP3, AMN, C1orf115, TMEM72, HYAL1, AQP1, SERPINA5, CRYL1, HNF1A, MIR1199, NUCB1, TNFSF12, ALDOB, DMTN, CHDH, SMIM24, AUH, APOE, PDK2, PTGER1, ECHDC3, SLC25A42, AQP7, STPG3, OGDH,
CLDN10, ALDH4A1, LDHD, CGNL1, ACSM2B, MACROD1, SLC22A11, HOGA1, CLYBL, CDHR5, CXCL14, ASS1, MIOX, SLC7A8, PEBP1, UMOD, TMEM37, ASPDH, GLIS2, AC009014.3, KIF12, CASKIN2, GATM, PRODH2, PDZK1IP1,
TTC38, RTKN, SLC34A3, SLC45A1, SLC39A5, RBP5, FOLR1, MSRA, SCRN2, BCAM, MLXIPL, CDKN1C, SPHK2, DUSP9, TMEM86A, SUSD2, AGMAT, SERPINF2, ACSM2A, KHK, ACO2, EPHX2, HDHD3, PALM, SLC22A6,
CA12, RGN, ALAD, PEPD, HNF4A, HAAO, ACADS, SLC34A1, BICDL1, SIGIRR, RENBP, PCSK1N, USP2, GPD1, ACY3, TMEM176A, TSPAN33, DUSP15, SLC6A19, FUT6, NHERF4, DDC, MAOB, PLPPR1, MCRIP2,
ACBD4, GJB1, ABHD14B, ECHS1, ESPN, TRIM50, ABCC6, USH1C, SLC22A12, FBP1, KNG1, FAAH, QDPR, BDH2, KL, ARHGAP24, GNG7, PTGDS, PIGQ, SHMT1, FAM151A, CISH, GGT6, NAT8, ZDHHC1,
ATP1A1, TCTA, CTSF, SLC22A8, ISCU, SARDH, GHDC, ACY1, RAPGEF3, CSDC2, UBXN6, DPEP1, DHRS4, MPC1, ANPEP, PFN3, ITM2B, SLC7A7, SLC9A3, HPD, HDAC11, FABP3, SLC67A1, MTFR1L, VASN,
PC, HSD17B14, SLC4A9, SLC13A3, TMEM52B, NDUFV1, GLTPD2, CYSTM1, GPRC5C, TMEM82, ECH1, TSPAN9, ALDH6A1, GLYAT, AOC1, RIDA, CLTRN, CCDC106, BHMT2, TMEM150A, ACOT2, SEMA3G, SLC22A2, PBLD, INSRR,
FCGRT, PHYHD1, THY1, CNPPD1, GCGR, CBX7, PKLR, AVP, SOWAHA, BHMT, ACAT1, SMPD1, ACOX2, CYP27A1, TST, SLC6A13, IGFBP4, MTARC2, FAHD1, CRHBP, HAO2, TKFC, ALPL, SLC36A2, CES2,
TCN2, BKGD, SLC39A4, ADAMTSL2, TFCP2L1, SYPL2, PCK1, CYB5A, AKR7A3, AIF1L, TMEM174, FAM222A, SLC23A1, GPAT3, SUCLG1, VPS37D, RAB11FIP5, ACSS3, AZGP1, AVPR2, SLC7A9, GPX3, CRY2, VEGFB, THNSL2,
SLC5A12, ACSF2, CA4, FCAMR, MT-ND3, GULOP, SELENBP1, PROC, ADI1, NFE2L1, PRAP1, ACAA1, SLC22A13, LIME1, SLC22A7, RASD1, DECR2, DAO, SIRT3, SAT2, TBC1D13, TRIM8, BBOX1, ENPP7, NAPSA,
CAT, PRR5, SUSD3, ALDH8A1, C1orf210, IDH2, TOLLIP, SLC2A4RG, C8orf82, TLN2, TMEM213, SGK2, BX842568.1, TINAG, RAB3IL1, OAF, PALM3, SLC3A1, SLC13A2, XPNPEP2, SLC5A2, PAH, GPT, WNK4, BBS1

Transcription factor: EMX1 (empty spiracles homeobox 1)
